microRNA set: GO0042308 negative regulation of protein import into nucleus
Species: Mus musculus
Database: miEAA, miRWalk GO mature

microRNAs (9):
- mmu-miR-541-5p
- mmu-miR-425-5p
- mmu-miR-758-3p
- mmu-miR-181a-5p
- mmu-miR-26a-5p
- mmu-miR-7b-5p
- mmu-miR-297a-5p
- mmu-miR-223-3p
- mmu-miR-34b-5p
